GO term: endoplasmic reticulum tubular network membrane organization
Species: Sus scrofa
Database: Gene Ontology annotations
Description: A process that is carried out at the cellular level which results in the assembly, arrangement of constituent parts, or disassembly of the endoplasmic reticulum (ER) tubular network membrane.
Identifier: GO:1990809
Parent terms: is a endoplasmic reticulum tubular network organization; is a endoplasmic reticulum membrane organization
Aspect: biological process
Evidence codes: IBA biological aspect of ancestor; IEA electronic annotation

Genes annotated directly (5):
- ATL1 (atlastin GTPase 1): involved in, IEA
- ATL2 (atlastin GTPase 2): involved in, IEA
- ATL3 (atlastin GTPase 3): involved in, IEA
- RTN2 (reticulon 2): involved in, IBA
- RTN4 (reticulon 4): involved in, IBA; IEA
